microRNA set: chr17 823222 824035
Species: Rattus norvegicus
Database: miEAA, miRBase Cluster precursor

microRNAs (4):
- rno-mir-27b
- rno-mir-3074
- rno-mir-23b
- rno-mir-24-1
